# PMC5078889-12916 2016 705 MOESM1 ESM.docx-0-ABL1 ABL1

Organism: Homo sapiens
Source: Enrichr library Rummagene kinases
Set type: gene sets mined from supplementary tables of open-access papers
Resource: https://rummagene.com/

Genes (29):
- BCOR (BCL6 corepressor)
- CBL (Cbl proto-oncogene)
- CCNE1 (cyclin E1)
- ATRX (ATRX chromatin remodeler)
- CCND2 (cyclin D2)
- CCND3 (cyclin D3)
- CCND1 (cyclin D1)
- BRCA2 (BRCA2 DNA repair associated)
- ARID1A (AT-rich interaction domain 1A)
- BRAF (B-Raf proto-oncogene, serine/threonine kinase)
- BAP1 (BRCA1 associated deubiquitinase 1)
- ARAF (A-Raf proto-oncogene, serine/threonine kinase)
- BRCA1 (BRCA1 DNA repair associated)
- ATR (ATR checkpoint kinase)
- ASXL1 (ASXL transcriptional regulator 1)
- AURKB (aurora kinase B)
- AR (androgen receptor)
- BTK (Bruton tyrosine kinase)
- CARD11 (caspase recruitment domain family member 11)
- AKT2 (AKT serine/threonine kinase 2)
- BCL2 (BCL2 apoptosis regulator)
- ATM (ATM serine/threonine kinase)
- ALK (ALK receptor tyrosine kinase)
- AURKA (aurora kinase A)
- AKT1 (AKT serine/threonine kinase 1)
- AKT3 (AKT serine/threonine kinase 3)
- AXL (AXL receptor tyrosine kinase)
- APC (APC regulator of Wnt signaling pathway)
- ARID2 (AT-rich interaction domain 2)

Study: PMC5078889
